# Sarcoma

Organism: Homo sapiens
Source: Harmonizome dataset ClinVar Gene-Phenotype Associations 2025
Set type: phenotype
Association: gene-phenotype associations by crowd-sourced curation
Measurement: genetic association by literature curation

A usually aggressive malignant mesenchymal cell tumor most commonly arising from muscle, fat, fibrous tissue, bone, cartilage, and blood vessels. Sarcomas occur in both children and adults. The prognosis depends largely on the degree of differentiation (grade) of the tumor. Representative subtypes are liposarcoma, leiomyosarcoma, osteosarcoma, and chondrosarcoma.. A malignant mesenchymal neoplasm arising exclusively from the soft tissues. Representative examples include soft tissue sarcoma, extraosseous Ewing sarcoma/peripheral primitive neuroectodermal tumor, and malignant hemangiopericytoma.|Neoplasms developing from some structure of the connective and subcutaneous tissue. The concept does not refer to neoplasms located in connective or soft tissue.|A cancer that affects connective tissue resulting in mesoderm proliferation.|A malignant mesenchymal neoplasm arising from muscle tissue, adipose tissue, blood vessels, fibrous tissue, or other supportive tissues excluding the bones.|Type of cancer of the bone, cartilage, fat, muscle, blood vessels, or other connective or supportive tissue. (Experimental Factor Ontology, EFO_0000691)

Genes (4):
FGFR3 CHEK2 PIK3CA TP53

Link: https://www.ncbi.nlm.nih.gov/medgen/C1261473
